Relations of Homo sapiens TREML2 in MSigDB transcription factor motif sets, through Pathway Commons

TREML2 has its expression controlled by ETS1; ETS2; MAFG; NFE2L1; PAX4; PITX2; POU3F2; SMAD4; SPI1; TCF3.